microRNA set: Alox8
Species: Mus musculus
Database: miEAA, miRTarBase mature

microRNAs (2):
mmu-miR-3059-5p, mmu-miR-3473c
